Organism: Danio rerio
Source: Gene Ontology annotations
Aspect: biological process
Evidence codes: ISS sequence or structural similarity

Genes annotated directly (1):
- slc38a2 (solute carrier family 38 member 2): involved in, ISS

GO term: L-proline import across plasma membrane
The directed movement of L-proline from outside of a cell, across the plasma membrane and into the cytosol.
Identifier: GO:1904271
Synonyms: L-proline import into cell
Parent terms: is a L-proline transmembrane transport; is a proline import across plasma membrane
